# SR

Organism: Homo sapiens
Source: Enrichr library DepMap WG CRISPR Screens Broad CellLines 2019
Set type: genes whose CRISPR knockout reduces the fitness of a cancer cell line
Resource: https://depmap.org/

Genes (441):
TBKBP1, SLC52A2, ITGAD, SNRPA, TMEM216, TATDN2, OSBPL6, PRAMEF17, PAICS, TRMT10C, FANCA, H3-5, KLC3, CLPS, GRID2IP, PCDHB5, TIPE2, ZC3H3, AGAP2, NMNAT1, SLC25A20, P2RX4, MTFMT, RAB10, MINPP1,
PCBD2, RBM34, RFFL, TADA2B, CTSB, NFKBIB, DAAM2, POTEH, LIAS, LEO1, PRKAR2A, C19orf25, EME1, GMEB1, PTMA, PRR22, TRAPPC14, ACTC1, NEUROD6, GFPT1, CCDC124, RALBP1, ENPP5, HIF1AN, OAZ1,
C18orf32, GFM2, PDCD6IP, ZNF511, ANKRD44, HNRNPCL1, AKR7A3, FLT3, CD7, SEZ6, PRAC1, C5orf52, HSF5, YIF1A, PBX1, THEM5, TMEM39B, NDUFA10, SLC4A7, RAB22A, CASKIN1, KAT2A, ENDOV, LRRC57, OR6B1,
NDUFA9, KPNA6, CPLX1, NUDT16L1, SACK1C, PPP6R3, NCAN, SP1, UBE2S, SLC23A2, MORC2, NFATC2IP, SNRPB2, DBNL, SPDYE2, UQCC2, NR1H4, ADCY3, TPK1, HNMT, TAF12, ENTREP3, PDIA4, CCDC137, PGBDF,
CCND3, RNF115, KDF1, TMEM97, TTC14, INO80B, PRKCI, KRTAP13-1, CEACAM6, ATP5PO, UMPS, SLC7A6, CRTC1, MRPL37, UQCR10, CNTROB, SDF2, RTN3, MRAS, ZFPM1, ELK4, EP300, SBF1, NSMF, NDRG4,
COL5A1, CRABP1, PTPN1, FANCF, TSLIG2, TM4SF18, TFB1M, TSLIG1, CD151, PPP1R14B, TLE5, AGXT, MSC, PSKH2, SPEM1, JHY, OCA2, ZC3H7A, MRPL24, DUSP22, GRM4, GANAB, C1orf35, GRIK3, H4C13,
ST6GALNAC6, HEXB, LIN52, SEPTIN14, ATIC, RBM38, LENG1, SLC2A1, VTN, KCNK5, NBR1, PDSS2, SRGAP3, NXNL2, UVRAG, ELMO2, ECEL1, IL1R2, ATPAF1, GPM6A, SRD5A3, SLC12A6, PISD, DMAC2, CCDC27,
IGFLR1, IRF5, CCP110, SRGAP1, METTL25B, MEMO1, NDUFS8, ANKFY1, CEPT1, GAPT, TLK2, FOXA2, RCOR2, MANEAL, RFPL4A, ATP1B3, RAD51B, NUP58, FBXL18, POLG, TBC1D23, UFSP1, TVP23C, ZNF596, PDXDC1,
IL24, DIO3, MBTD1, ADAM30, SUOX, KIF21A, OR2C3, RALGPS1, TEPSIN, TFAP2D, PIGT, LINC02875, FAM219A, DNASE2, KNG1, OR11H6, LAMC2, PPARA, BHMT2, HDAC4, CEP76, BLTP2, VTI1B, DENND2A, SCNM1,
ADAMTS7, KIFC2, MSH3, PIGS, COXFA4, EMC6, POM121C, BIN1, SLC35C1, FDX1, FMO1, TACO1, SCN8A, GNG5, CELA2B, RMND5A, IWS1, BRD2, KPNA2, H2BC3, MYLK4, MRPL44, CHD1, CSH2, PCGF6,
THUMPD2, TMEM170A, SLC25A16, UBE4B, ZNF622, MLX, PEX14, ROPN1L, PEX2, ADAM22, RANBP1, CLK1, VPS39, AP4E1, MTMR4, BCL2L13, TMT1A, MIEF2, CHKA, CREBBP, GGNBP2, AP3B1, FBXO42, VPS13C, RFK,
GDA, HNRNPAB, OR4M2, PJA2, SP8, POLH, DCDC2B, GSE1, INS, ELMOD1, AARSD1, AAAS, PEF1, SHISA4, CCDC9, GSDMD, COQ7, DNMBP, MACROH2A1, QKI, NPIPB5, POLR1G, CLPB, COX16, CHST10,
EGLN1, ILK, PPCDC, OR52N2, ELOF1, ARHGEF11, CEP55, DNAJB7, MCAT, RDH8, ATP5PB, CCDC180, FAM229A, CCL19, PLPPR3, FOXM1, ARHGAP1, PSPC1, GPI, SLBP, SBNO2, RSPH10B2, ATXN7L3, OGFR, CAND1,
TSTD1, ZBTB42, MAD2L1BP, HOXA11, PUS1, BCDIN3D, FECH, RALY, RABL2A, KMO, EDARADD, CHTOP, SOCS5, OPA1, RPIA, CD247, CCNI2, PMEL, CD200R1L, TRAF7, IDH3A, SNX27, CCDC87, AQP6, COA6,
DYRK2, RSPH1, NDUFV2, RIPOR1, SCO2, UCHL5, LTBP3, SETDB2, OGA, RMI2, PEX11B, PLIN5, EPHB1, TIMM17A, CHRNA9, HRAS, GPR137, PRDM12, CKAP2, G3BP1, ATP10B, RMND1, ZNF667, EDEM2, ERBB2,
OR4D5, ALDH8A1, RPP25L, SLC25A41, FLRT1, TFAP4, XRCC1, ACAD10, ADSS2, ADRA2B, EXTL1, EML2-AS1, TSC22D2, TSSK6, MARK4, RING1, ZFYVE1, ANKDD1A, EHMT1, RPL13A, MGP, EXOC2, IPO5, TIE1, OR6C2,
MLEC, RABL6, CDCP1, MEX3A, TMEM139, GGA3, MCRS1, LNPEP, MRPS30, PRDX5, RSPH9, SAA2, ANKRD17, MAML1, CCDC184, BMP6, ZNF404, ALOX5AP, MYH4, SCARF2, BAAT, HAGHL, AFAP1L1, NDUFB9, COQ5,
FBXW12, POMP, NAIP, POLM, BEAN1, DDX39B, HSPA1L, HNRNPF, GNG3, FANCD2, PFAS, DPM1, WRAP53, KIF20B, ZNF174, GET4
